Organism: Homo sapiens
Source: HGNC gene groups

Members (4):
TIMP2, TIMP1, TIMP4, TIMP3

Gene group: Tissue inhibitor of metallopeptidases (TIMP)
The matrix metalloproteinases are inhibited by specific endogenous tissue inhibitors of metalloproteinases (TIMPs), which comprise a family of four protease inhibitors: TIMP1, TIMP2, TIMP3 and TIMP4.   Overall, all MMPs are inhibited by TIMPs once they are activated but the gelatinases (MMP-2 and MMP- ) can form complexes with TIMPs when the enzymes are in the latent form. The complex of latent MMP-2 (pro-MMP-2)with TIMP-2 serves to facilitate the activation of pro-MMP-2 at the cell surface by MT1-MMP ( MMP-14 ), a membrane-anchored MMP. The role of the pro-MMP-9/TIMP-1 complex is still unknown. References: PMID:23969736.
Identifier: HGNC group 892
